Phenotype: pathogen adherence increased
Species: Caenorhabditis elegans
Database: WormBase phenotype annotations
Description: Pathogens exhibit increased adherence to the surface of host animals.
Identifier: WBPhenotype:0002462
Parent terms: is a pathogen adherence variant

Genes whose perturbation gives this phenotype (19):
- bus-12 (uncharacterized protein): (allele) WBPaper00045395; (RNAi) WBPaper00049531
- bus-17 (Hexosyltransferase): (allele) WBPaper00045395
- bus-2 (Hexosyltransferase): (allele) WBPaper00045395; (RNAi) WBPaper00049531
- bus-4 (N-acetylgalactosaminide beta-1,3-galactosyltransferase): (allele) WBPaper00045395
- C13C4.6 (MFS domain-containing protein): (RNAi) WBPaper00049531
- C14H10.3 (Pyridoxal-dependent decarboxylase domain-containing protein 1): (RNAi) WBPaper00049531
- C26B9.3 (uncharacterized protein): (RNAi) WBPaper00049531
- C31H5.1 (AB hydrolase-1 domain-containing protein): (RNAi) WBPaper00049531
- cpt-6 (Choline/carnitine acyltransferase domain-containing protein): (RNAi) WBPaper00049531
- fubl-1 (K Homology domain-containing protein): (RNAi) WBPaper00049531
- kola-1 (VWFA domain-containing protein): (RNAi) WBPaper00049531
- nhr-80 (Nuclear hormone receptor family member nhr-80): (RNAi) WBPaper00049531
- rml-1 (UTP--glucose-1-phosphate uridylyltransferase): (RNAi) WBPaper00049531
- sdc-2 (Sex determination and dosage compensation protein sdc-2): (RNAi) WBPaper00049531
- snf-9 (Sodium-dependent nutrient amino acid transporter 1): (RNAi) WBPaper00049531
- T04G9.4 (L-aminoadipate-semialdehyde dehydrogenase-phosphopantetheinyl transferase): (RNAi) WBPaper00049531
- tkt-1 (transketolase): (RNAi) WBPaper00049531
- Y38C1AB.5 (N-acetylgalactosaminide beta-1,3-galactosyltransferase): (RNAi) WBPaper00049531
- ykt-6 (synaptobrevin family protein): (RNAi) WBPaper00049531
